GO0042135 neurotransmitter catabolic process
Homo sapiens, miEAA, miRWalk GO mature

microRNAs (9):
- hsa-miR-1-3p
- hsa-miR-155-5p
- hsa-miR-16-5p
- hsa-miR-192-5p
- hsa-miR-215-5p
- hsa-miR-22-3p
- hsa-miR-24-3p
- hsa-miR-30c-5p
- hsa-miR-335-5p
